Organism: Homo sapiens
Source: GenCC gene-disease validity submissions

Genes (1):
- PCK2: limited (autosomal recessive, Ambry Genetics); limited (autosomal recessive, ClinGen)

Disease: phosphoenolpyruvate carboxykinase deficiency, mitochondrial
Identifier: MONDO:0009864
